Organism: Homo sapiens
Source: ChEA3 tissue library, circulatory
Content: genes co-expressed with the factor in samples of this tissue

Co-expressed genes (300):
PRKCH BCR PPP1R16B ARHGEF28 ZXDA PTPRB FLNB SNRK C20orf204 CERK THSD7A LY75-CD302 CNTNAP3P2 MECOM ANO2 DOCK9 ACVRL1 RGS3 UVRAG DOCK4 PPP4R1 CDYL2 MMRN2 RELL1 FAT4
RPL7L1P12 KDM1A RAB3D ZNF521 HIP1R MOV10L1 CDCA7L GUCD1 CTNNA1 AC073109.2 USP22 FOCAD EPB41L5 CHST15 KDM3B SETDB1 DHX8 RNF144B ITPR2 RHOB GLCE CADPS2 RP11-47G11.2 EPHB4 TAL1
NCOA4 GFOD2 MAP3K3 AC092835.2 BMX FAM124B GDI2 DUSP6 RBM15B ST6GALNAC3 ZBED1 IPO11 RASSF2 GIMAP6 LRIG3 PLD1 SHROOM4 TEK NRG3 ARRB1 FNBP1L RBM17P3 HOXD3 N4BP3 FRMD4B
UNC13B RBM17P2 LSM11 ZSCAN16 SH3TC1 SPTBN2 PREX2 CYP26C1 F11R PTK2 SHE H2BC15 AFAP1L1 PTPRE NECAP2 EHD4 MMS19 SPTAN1 LRATD2 DOCK1 H4C1 H2BC21 GPR161 CBX2 BMP6
TIE1 PCDH1 STX6 RP11-390P2.2 RP11-386I14.3 MID2 CLCN4 CNTNAP3B H3C11 ZNF74 PPP1R26P1 RP11-544M22.13 ARHGAP31 CCNY UTRN FGD5 SPECC1L IMPG2 ZNF702P MTMR4 CNTNAP3 KIF26A TGIF2P1 GRAMD1C AC093724.2
HYAL2 PPP1R1AP1 KHNYN TLE1 RP11-460B17.1 GAPDHP59 RP11-403D15.1 RP11-106E7.1 POFUT4 RP11-511P7.4 KIF13B CDK17 RP11-87O11.1 HAUS4 FAR2 CEACAM16 PTTG1IP SPTLC2 ZNF627 FBXW4P1 MTMR12 KRT18P31 H4C13 H2BC17 CLPB
CYCSP40 ZDHHC13 NOTCH1 RP11-57B24.2 BACE2 EFNB2 TBC1D16 SHROOM2 TAOK2 EDN1 CDH5 PTDSS1 HTR1B RASIP1 H2AC17 AGPAT5 GRAPL ZNF48 H4C5 PECAM1 THSD1 FRAT2 XPNPEP1 CUBN H2AC21
JOSD1 FZD4 CTNNB1 TNRC18P1 FES LDHAL6B PPM1F ATXN7L3B DENND11 CASP10 EIF4B VPS51 AC093850.1 AC006499.5 H3C2 EXOC6 NOD1 IMPG1 TNFRSF10B KLHL4 RHOBTB1 CLEC14A FLII EXOC2 PARVB
H2BC5 NOA1 CALCRL ZNF496 MRPS27 STAT5B DNMBP AC073410.1 CAPNS2 CYP51A1P3 H2AC12 CDC42 POGK DEAF1 FBXO21 TEAD2 BCL6B H2AC7 SLC16A1 PPP1R3B MYO1D H2BC8 SCARF1 SNCAIP CTNND1
RP11-666F17.2 PURG H1-5 RP11-46A10.6 BLTP2 ZFTA WSCD1 CD93 CIMIP7 NDUFB4P2 GARRE1 DIPK1B SAMD13 CPT1A NFU1P2 RP11-211A18.1 USP31 TGFBRAP1 TDRD10 YPEL2 RP11-274E6.1 KIAA1671 WRNIP1 NUP133 KLHL3
YEATS2 CDCA4P1 H1-4 H1-2 NONO H4C11 KRT8P29 RP11-263C24.3 EPHA4 POLG GBGT1 WDR11 H2AC13 RP11-521A24.1 CHD8 HERC1 MDFI CDCA4P4 CYFIP1 DLL4 AC108938.5 ZSCAN2 AC104650.1 FBH1 GRB10
INTS4 INPP5D PLLP POGLUT2P1 NTAN1 DCUN1D3 TXNDC5 RPUSD4 ZNF436 ZBTB39 DCHS1 H4C4 H2AC16 JCAD EEF2K PKIG CAMSAP1 PLXNA2 AF131215.1 RP11-43P8.2 GID8 TECPR1 RGS12 CCNG1 MYO5A

Transcription factor: ZNF792 (zinc finger protein 792)
